regulation of kidney size
Gallus gallus, Gene Ontology annotations

Any process that modulates the size of a kidney.

Identifier: GO:0035564
Parent terms: is a regulation of anatomical structure size; part of kidney morphogenesis
Child terms with annotated genes: regulation of pronephros size (1); regulation of metanephros size (2)
Aspect: biological process
Evidence codes: IEA electronic annotation

Genes annotated directly (1):
- LRRK2 (leucine rich repeat kinase 2): involved in, IEA

Further genes annotated to more specific terms (3):
PAX2 HNF1B AGTR2
